# cAMP binding (GO:0030552)

Organism: Homo sapiens
Source: miEAA, GO Annotations indirect mature

microRNAs (206):
hsa-miR-6811-3p, hsa-miR-1249-5p, hsa-miR-106b-5p, hsa-miR-155-5p, hsa-miR-5787, hsa-miR-3681-3p, hsa-miR-5002-5p, hsa-miR-10b-5p, hsa-miR-192-5p, hsa-miR-940, hsa-miR-19a-3p, hsa-miR-3924, hsa-miR-6847-3p, hsa-miR-4314, hsa-miR-103a-3p, hsa-miR-6514-3p, hsa-miR-6729-5p, hsa-miR-216a-3p, hsa-miR-6799-5p, hsa-miR-642a-3p, hsa-miR-3187-5p, hsa-miR-6721-5p, hsa-miR-567, hsa-miR-15a-5p, hsa-miR-2114-5p,
hsa-miR-3178, hsa-miR-149-5p, hsa-miR-4513, hsa-miR-514a-5p, hsa-miR-3136-5p, hsa-miR-4779, hsa-miR-33a-3p, hsa-miR-424-3p, hsa-miR-1827, hsa-miR-195-5p, hsa-miR-6846-5p, hsa-miR-6860, hsa-miR-6499-5p, hsa-miR-6848-5p, hsa-miR-548h-3p, hsa-miR-1-3p, hsa-miR-20b-5p, hsa-miR-20a-5p, hsa-miR-6771-5p, hsa-miR-34a-3p, hsa-miR-4649-5p, hsa-miR-98-5p, hsa-miR-7152-3p, hsa-miR-3613-3p, hsa-miR-4668-5p,
hsa-miR-4735-3p, hsa-miR-4306, hsa-miR-6731-5p, hsa-miR-3688-3p, hsa-miR-4720-5p, hsa-miR-4457, hsa-miR-8085, hsa-miR-1295a, hsa-miR-18a-3p, hsa-miR-6808-5p, hsa-miR-504-5p, hsa-miR-3192-5p, hsa-miR-4649-3p, hsa-miR-335-5p, hsa-miR-4662a-5p, hsa-miR-615-3p, hsa-miR-765, hsa-miR-7151-3p, hsa-miR-4282, hsa-miR-6835-3p, hsa-miR-497-5p, hsa-miR-297, hsa-miR-24-3p, hsa-miR-17-5p, hsa-miR-6884-5p,
hsa-miR-6797-5p, hsa-miR-7977, hsa-miR-6805-5p, hsa-miR-142-5p, hsa-miR-612, hsa-miR-4284, hsa-miR-7106-5p, hsa-miR-31-3p, hsa-miR-5681b, hsa-miR-5690, hsa-miR-1287-3p, hsa-miR-4422, hsa-miR-510-5p, hsa-miR-6780a-5p, hsa-miR-4439, hsa-miR-6506-5p, hsa-miR-29b-2-5p, hsa-miR-6760-5p, hsa-miR-1277-5p, hsa-miR-383-3p, hsa-miR-199a-5p, hsa-miR-19b-3p, hsa-miR-5685, hsa-miR-6888-5p, hsa-miR-548z,
hsa-miR-574-5p, hsa-miR-7160-5p, hsa-miR-5693, hsa-miR-659-3p, hsa-miR-4646-5p, hsa-miR-6867-5p, hsa-miR-5689, hsa-miR-204-3p, hsa-miR-8066, hsa-miR-10a-5p, hsa-miR-6746-5p, hsa-miR-1273h-5p, hsa-miR-874-5p, hsa-miR-744-5p, hsa-miR-326, hsa-miR-4693-3p, hsa-miR-6505-5p, hsa-miR-149-3p, hsa-miR-4325, hsa-miR-4644, hsa-miR-3689c, hsa-miR-6857-3p, hsa-miR-4510, hsa-miR-223-5p, hsa-miR-4313,
hsa-miR-1911-3p, hsa-miR-6883-5p, hsa-miR-6758-5p, hsa-miR-7158-3p, hsa-miR-6717-5p, hsa-miR-4266, hsa-miR-665, hsa-miR-511-3p, hsa-miR-4760-3p, hsa-miR-4722-5p, hsa-miR-548bb-3p, hsa-miR-548ac, hsa-miR-6855-3p, hsa-miR-1324, hsa-miR-642b-3p, hsa-miR-7151-5p, hsa-miR-6080, hsa-miR-18b-5p, hsa-miR-3148, hsa-miR-6779-5p, hsa-miR-26b-5p, hsa-miR-3646, hsa-miR-1285-3p, hsa-miR-190a-3p, hsa-miR-18a-5p,
hsa-miR-7-5p, hsa-miR-6856-5p, hsa-miR-330-5p, hsa-miR-4505, hsa-miR-3611, hsa-miR-340-5p, hsa-miR-16-5p, hsa-miR-4528, hsa-miR-5192, hsa-miR-3942-3p, hsa-miR-214-5p, hsa-miR-8076, hsa-miR-5011-5p, hsa-miR-339-5p, hsa-miR-26a-5p, hsa-miR-548d-3p, hsa-miR-3619-3p, hsa-miR-424-5p, hsa-miR-6127, hsa-miR-374a-5p, hsa-miR-485-5p, hsa-miR-93-5p, hsa-miR-6893-5p, hsa-miR-519d-3p, hsa-miR-6133,
hsa-miR-4768-3p, hsa-miR-4438, hsa-miR-3689b-3p, hsa-miR-4690-3p, hsa-miR-3620-3p, hsa-miR-4502, hsa-miR-619-5p, hsa-miR-6838-5p, hsa-let-7d-3p, hsa-miR-5189-5p, hsa-miR-128-3p, hsa-miR-30b-3p, hsa-miR-4728-5p, hsa-miR-302f, hsa-miR-5579-5p, hsa-miR-139-5p, hsa-miR-3689a-3p, hsa-miR-6129, hsa-miR-6783-5p, hsa-miR-15b-5p, hsa-miR-4682, hsa-miR-5590-3p, hsa-miR-124-3p, hsa-miR-6130, hsa-miR-6785-5p,
hsa-miR-3120-3p, hsa-miR-185-5p, hsa-miR-5588-3p, hsa-miR-6748-3p, hsa-miR-6825-5p, hsa-miR-335-3p
